# extraocular skeletal muscle development (GO:0002074)

Organism: Homo sapiens
Source: miEAA, GO Annotations indirect mature

microRNAs (11):
- hsa-miR-1253
- hsa-miR-133b
- hsa-miR-141-5p
- hsa-miR-30a-5p
- hsa-miR-3180-5p
- hsa-miR-3915
- hsa-miR-3928-3p
- hsa-miR-5197-3p
- hsa-miR-520a-5p
- hsa-miR-525-5p
- hsa-miR-8084
